Organism: Canis lupus familiaris
Source: Gene Ontology annotations
Aspect: biological process
Evidence codes: IBA biological aspect of ancestor; IEA electronic annotation; ISS sequence or structural similarity

Genes annotated directly (5):
- EXT1 (exostosin glycosyltransferase 1): involved in, IEA
- FUT9 (fucosyltransferase 9): involved in, ISS; IEA
- HAS1 (hyaluronan synthase 1): involved in, IBA
- HAS2 (hyaluronan synthase 2): involved in, IBA; IEA
- HAS3 (hyaluronan synthase 3): involved in, IEA

Further genes annotated to more specific terms (13):
GYG1 PPP1R3C EPM2A NR1D1 GYG2 GBE1 GYS1 ACADM NHLRC1 AGL GYS2 PGM2 UGP2

GO term: polysaccharide biosynthetic process
The chemical reactions and pathways resulting in the formation of a polysaccharide, a polymer of many (typically more than 10) monosaccharide residues linked glycosidically.
Identifier: GO:0000271
Synonyms: glycan biosynthesis; glycan biosynthetic process; polysaccharide anabolism; polysaccharide biosynthesis; polysaccharide formation; polysaccharide synthesis
Parent terms: is a polysaccharide metabolic process; is a macromolecule biosynthetic process; is a carbohydrate biosynthetic process
Child terms with annotated genes: glucan biosynthetic process (13)
